cellular response to steroid hormone stimulus
Mus musculus, miEAA, miRPathDB GO Biological process mature

microRNAs (13):
mmu-miR-449c-5p mmu-miR-23a-3p mmu-miR-449a-5p mmu-miR-532-5p mmu-miR-135a-5p mmu-miR-34c-5p mmu-miR-582-5p mmu-miR-511-5p mmu-miR-23b-3p mmu-miR-503-5p mmu-miR-135b-5p mmu-miR-449b mmu-miR-664-3p
